Curated Gene Ontology annotations of one organism
Evidence codes: ISS sequence or structural similarity

cytochrome-c oxidase activity (molecular function, GO:0004129)
- MT-CO2 (Cytochrome c oxidase subunit 2): enables, ISS; contributes to, ISS

protein kinase binding (molecular function, GO:0019901)
- Q6ED62 (Receptor-type tyrosine-protein phosphatase C): enables, ISS

protein tyrosine phosphatase activity (molecular function, GO:0004725)
- Q6ED62: enables, ISS

B cell proliferation (biological process, GO:0042100)
- Q6ED62: involved in, ISS

B cell receptor signaling pathway (biological process, GO:0050853)
- Q6ED62: involved in, ISS

T cell differentiation (biological process, GO:0030217)
- Q6ED62: involved in, ISS

T cell receptor signaling pathway (biological process, GO:0050852)
- Q6ED62: involved in, ISS

defense response to virus (biological process, GO:0051607)
- Q6ED62: involved in, ISS

dephosphorylation (biological process, GO:0016311)
- Q6ED62: involved in, ISS

negative regulation of T cell mediated cytotoxicity (biological process, GO:0001915)
- Q6ED62: involved in, ISS

negative regulation of cytokine-mediated signaling pathway (biological process, GO:0001960)
- Q6ED62: involved in, ISS

negative regulation of protein kinase activity (biological process, GO:0006469)
- Q6ED62: involved in, ISS

positive regulation of T cell proliferation (biological process, GO:0042102)
- Q6ED62: involved in, ISS

positive regulation of antigen receptor-mediated signaling pathway (biological process, GO:0050857)
- Q6ED62: involved in, ISS

protein dephosphorylation (biological process, GO:0006470)
- Q6ED62: involved in, ISS

regulation of cell cycle (biological process, GO:0051726)
- Q6ED62: involved in, ISS

release of sequestered calcium ion into cytosol (biological process, GO:0051209)
- Q6ED62: involved in, ISS

focal adhesion (cellular component, GO:0005925)
- Q6ED62: located in, ISS

mitochondrial inner membrane (cellular component, GO:0005743)
- MT-CO2: located in, ISS

plasma membrane (cellular component, GO:0005886)
- Q6ED62: located in, ISS

respiratory chain complex IV (cellular component, GO:0045277)
- MT-CO2: part of, ISS

Organism: Aotus nigriceps
